Gene set: Carcinoma Ex Pleomorphic Adenoma
Species: Homo sapiens
Database: Harmonizome dataset DisGeNET Gene-Disease Associations
Link: https://www.disgenet.org/browser/0/1/0/C1335356
Set type: disease
Association: gene-disease associations curated from genetic association studies
Measurement: genetic association by data aggregation from genome-wide association and other genetic association studies

Genes (28):
IL6, VIM, ERBB2, CDH1, NCOR1, FGF2, TNFRSF11A, HMGA2, MMP2, FGF13, MDM2, STAT3, TP53, CRTC1, SRC, SMN2, EGFR, TGFA, NCOA1, SMN1, CTNNB1, PLAG1, MAML2, AR, EGF,
FASN, CDKN2A, BRAF
